# positive regulation of B cell chemotaxis

Organism: Mus musculus
Source: Gene Ontology annotations
Aspect: biological process
Evidence codes: IDA direct assay; IGI genetic interaction; IMP mutant phenotype

Any process that activates or increases the frequency, rate or extent of B cell chemotaxis.

Genes annotated directly (3):
- Il4 (interleukin 4): involved in, IGI with Fdcsp PMID:17548624
- Ptk2b (PTK2 protein tyrosine kinase 2 beta): involved in, IMP PMID:10881171
- Xcl1 (chemokine (C motif) ligand 1): involved in, IDA PMID:11181058

Identifier: GO:2000538
Parent terms: is a positive regulation of lymphocyte chemotaxis; is a regulation of B cell chemotaxis
Regulates: positively regulates B cell chemotaxis
